Organism: Mus musculus
Source: MSigDB 2026.2.Mm, Mammalian Phenotype Ontology

Members (110):
- Adgrv1 (adhesion G protein-coupled receptor V1)
- Alg10 (ALG10 alpha-1,2-glucosyltransferase)
- Ap1g1 (adaptor protein complex AP-1, gamma 1 subunit)
- Apoe (apolipoprotein E)
- Atoh1 (atonal bHLH transcription factor 1)
- Atp2b2 (ATPase, Ca++ transporting, plasma membrane 2)
- Atp8b1 (ATPase, class I, type 8B, member 1)
- Barhl1 (BarH like homeobox 1)
- Cacna1d (calcium channel, voltage-dependent, L type, alpha 1D subunit)
- Casp3 (caspase 3)
- Cdc14a (CDC14 cell division cycle 14A)
- Cdh23 (cadherin related 23 (otocadherin))
- Cdkn2d (cyclin dependent kinase inhibitor 2D)
- Celsr1 (cadherin, EGF LAG seven-pass G-type receptor 1)
- Cib2 (calcium and integrin binding family member 2)
- Cldn11 (claudin 11)
- Cldn14 (claudin 14)
- Cldn9 (claudin 9)
- Clic5 (chloride intracellular channel 5)
- Cmah (cytidine monophospho-N-acetylneuraminic acid hydroxylase)
- Cobl (cordon-bleu WH2 repeat)
- Crmp1 (collapsin response mediator protein 1)
- Ednrb (endothelin receptor type B)
- Elmod3 (ELMO/CED-12 domain containing 3)
- Ercc1 (excision repair cross-complementing rodent repair deficiency, complementation group 1)
- Ercc6 (excision repair cross-complementing rodent repair deficiency, complementation group 6)
- Ercc8 (excision repaiross-complementing rodent repair deficiency, complementation group 8)
- Espn (espin)
- Fbxo2 (F-box protein 2)
- Fscn2 (fascin actin-bundling protein 2)
- Fzd4 (frizzled class receptor 4)
- Gabra5 (gamma-aminobutyric acid type A receptor subunit alpha 5)
- Gabrb2 (gamma-aminobutyric acid type A receptor subunit beta 2)
- Gabrb3 (GABRB3, gamma-aminobutyric acid type A receptor subunit beta 3)
- Gata3 (GATA binding protein 3)
- Gfi1 (growth factor independent 1 transcription repressor)
- Gjb6 (gap junction protein, beta 6)
- Gpx1 (glutathione peroxidase 1)
- Grid1 (glutamate receptor, ionotropic, delta 1)
- Grxcr1 (glutaredoxin, cysteine rich 1)
- Hgf (hepatocyte growth factor)
- Idua (iduronidase, alpha-L)
- Ildr1 (immunoglobulin-like domain containing receptor 1)
- Kcne1 (potassium voltage-gated channel, Isk-related subfamily, member 1)
- Kcnj10 (potassium inwardly-rectifying channel, subfamily J, member 10)
- Kcnma1 (potassium large conductance calcium-activated channel, subfamily M, alpha member 1)
- Kcnq1 (potassium voltage-gated channel, subfamily Q, member 1)
- Kcnq4 (potassium voltage-gated channel, subfamily Q, member 4)
- Kit (Kit proto-oncogene receptor tyrosine kinase)
- Klc2 (kinesin light chain 2)
- Lhfpl5 (lipoma HMGIC fusion partner-like 5)
- Loxhd1 (lipoxygenase homology domains 1)
- Map3k1 (mitogen-activated protein kinase kinase kinase 1)
- Marveld2 (MARVEL (membrane-associating) domain containing 2)
- Mcoln3 (mucolipin 3)
- Mir96 (microRNA 96)
- Mpv17 (MpV17 mitochondrial inner membrane protein)
- Mpzl2 (myelin protein zero-like 2)
- Msrb3 (methionine sulfoxide reductase B3)
- Myo15a (myosin XVA)
- Myo3a (myosin IIIA)
- Myo6 (myosin VI)
- Myo7a (myosin VIIA)
- Ndp (Norrie disease (pseudoglioma) (human))
- Ngfr (nerve growth factor receptor (TNFR superfamily, member 16))
- Ocm (oncomodulin)
- Pax8 (paired box 8)
- Pcdh15 (protocadherin 15)
- Pjvk (pejvakin)
- Plscr5 (phospholipid scramblase family, member 5)
- Polg (polymerase (DNA directed), gamma)
- Pou1f1 (POU domain, class 1, transcription factor 1)
- Pou3f4 (POU domain, class 3, transcription factor 4)
- Pou4f3 (POU domain, class 4, transcription factor 3)
- Ppip5k2 (diphosphoinositol pentakisphosphate kinase 2)
- Prps1 (phosphoribosyl pyrophosphate synthetase 1)
- Psap (prosaposin)
- Ptprq (protein tyrosine phosphatase receptor type Q)
- Rdx (radixin)
- Rest (RE1-silencing transcription factor)
- S1pr2 (sphingosine-1-phosphate receptor 2)
- Scarb2 (scavenger receptor class B, member 2)
- Slc12a6 (solute carrier family 12, member 6)
- Slc12a7 (solute carrier family 12, member 7)
- Slc19a2 (solute carrier family 19 (thiamine transporter), member 2)
- Slc1a3 (solute carrier family 1 (glial high affinity glutamate transporter), member 3)
- Slc26a4 (solute carrier family 26, member 4)
- Slc26a5 (solute carrier family 26, member 5)
- Slc4a7 (solute carrier family 4, sodium bicarbonate cotransporter, member 7)
- Slc7a8 (solute carrier family 7 (cationic amino acid transporter, y+ system), member 8)
- Smpx (small muscle protein, X-linked)
- Sod1 (superoxide dismutase 1, soluble)
- Srrm4 (serine/arginine repetitive matrix 4)
- Sun1 (Sad1 and UNC84 domain containing 1)
- Syne4 (spectrin repeat containing, nuclear envelope family member 4)
- Synj2 (synaptojanin 2)
- Thrb (thyroid hormone receptor beta)
- Tmc1 (transmembrane channel-like gene family 1)
- Tmem63b (transmembrane protein 63b)
- Tmie (transmembrane inner ear)
- Tmprss3 (transmembrane protease, serine 3)
- Tmtc4 (transmembrane and tetratricopeptide repeat containing 4)
- Tomt (transmembrane O-methyltransferase)
- Tprn (taperin)
- Tub (TUB bipartite transcription factor)
- Ush1c (USH1 protein network component harmonin)
- Ush1g (USH1 protein network component sans)
- Usp53 (ubiquitin specific peptidase 53)
- Wfs1 (wolframin ER transmembrane glycoprotein)
- Whrn (whirlin)

Gene list: MP_COCHLEAR_HAIR_CELL_DEGENERATION
degeneration or loss of the sensory epithelial cells of the cochlea; these cells are in synaptic contact with the auditory nerve
Exact source: MP:0004362
